# NAD-dependent protein biotinidase activity

Organism: Mus musculus
Source: Gene Ontology annotations
Aspect: molecular function
Evidence codes: IEA electronic annotation; ISO sequence orthology; ISS sequence or structural similarity

Catalysis of the reaction: H2O + N6-biotinyl-L-lysyl-[protein] + NAD+ = 2''-O-biotinyl-ADP-D-ribose + L-lysyl-[protein] + nicotinamide.

Genes annotated directly (1):
- Sirt4 (sirtuin 4): enables, ISS; IEA; ISO

Identifier: GO:0106420
Parent terms: is a acyltransferase activity, transferring groups other than amino-acyl groups
